Gene list: TRIM43
Species: Homo sapiens
Database: Harmonizome dataset Pathway Commons Protein-Protein Interactions
Description: tripartite motif containing 43.  (NCBI Entrez Gene Database, 129868)
Link: http://www.ncbi.nlm.nih.gov/gene/129868
Set type: interacting protein
Association: protein-protein associations from low-throughput or high-throughput protein-protein interaction data
Measurement: association by data aggregation

Genes (12):
- MLF1 (myeloid leukemia factor 1)
- TRIM8 (tripartite motif containing 8)
- UBC (ubiquitin C)
- UBE2D4 (ubiquitin conjugating enzyme E2 D4)
- CACYBP (calcyclin binding protein)
- UBE2G2 (ubiquitin conjugating enzyme E2 G2)
- UBE2D2 (ubiquitin conjugating enzyme E2 D2)
- UBE2D1 (ubiquitin conjugating enzyme E2 D1)
- MYOG (myogenin)
- UBE2D3 (ubiquitin conjugating enzyme E2 D3)
- UBE2K (ubiquitin conjugating enzyme E2 K)
- TRIM27 (tripartite motif containing 27)
